Organism: Homo sapiens
Source: Enrichr library ARCHS4 IDG Coexp
Set type: genes whose expression correlates most with the named gene across public RNA-seq samples
Resource: http://amp.pharm.mssm.edu/archs4

Genes (299):
ABCA2, ABCA7, ABHD8, ABR, ABTB1, AC018755.18, ACAP3, ADAM11, ADAM8, ADGRB2, ADGRE3, ADGRG3, AGAP2, AGAP3, AIFM3, ALOX5, AMPD2, ANKRD24, AP5B1, AQP9, ARAP1, ARHGAP9, ARHGDIG, ARRB2, ASPNAT,
ATG16L2, ATP13A2, ATP1A3, ATP2B2, ATP6V0C, ATXN7L3, BCL6, BRSK1, BTBD2, C5AR1, CA11, CABP1, CADM3, CALM3, CAMK2A, CAMK2B, CAMKK1, CAMKK2, CAMTA2, CASKIN1, CBX7, CEACAM3, CEND1, CHRM1, CLCN7,
CLSTN1, CLSTN3, CNTNAP1, CPLX1, CPLX2, CRIPAK, CRTC1, CSF2RB, CSF3R, CXCR1, CXCR2, DDN, DGKZ, DHX34, DIRAS1, DLG4, DMTN, DNAJB2, DNAJC5, DNM1, DOK3, DPEP2, EFHD2, FAIM2, FAM131B,
FAM157A, FAM163B, FAM193B, FAR2P4, FBXO2, FBXO41, FCGR3B, FKBP8, FLOT2, FMNL1, FPR1, FPR2, GABBR1, GABRD, GAS7, GDI1, GIT1, GLT1D1, GMIP, GNAO1, GNB2, GPR162, GRIN1, GRIN2C, GRINA,
GRK2, HCK, HCN2, HDAC5, HPCAL4, HRH2, HSF4, ICAM3, ICAM5, IGSF8, IMPDH1, IQSEC1, IQSEC2, IQSEC3, ITGAX, ITPK1, JPH3, JPH4, KCNAB2, KCNC3, KCNH3, KCNJ4, KCNJ9, KCNK12, KCNQ2,
KCNT1, KIAA0513, KIF1A, KIF25, KIF5A, KIFC2, KLC2, KNDC1, LGI3, LILRA6, LILRB3, LLNLF-173C4.2, LMTK1, LMTK3, LRCH4, LRP10, LRRC25, LRTM2, LYNX1, MAP3K10, MAP7D1, MAPK8IP1, MAPK8IP2, MAPK8IP3, MAPRE3,
MBOAT7, MED25, MGAT5B, MINK1, MMP25, MSRB1, MTURN, MYO1F, NACC2, NADK, NCDN, NCF1, NCF1C, NCF4, NCS1, NDRG2, NDRG4, NFAM1, NGEF, NPTXR, NRGN, NRXN2, NTNG2, NYAP1, OGFR,
OLFM1, OR52K3P, OSCAR, PACSIN1, PDZD4, PHC2, PHF24, PHOSPHO1, PHYHIP, PI4KA, PILRA, PIP5K1C, PITPNM1, PKD1, PLEKHB1, PLEKHM2, PLPPR2, PNMA3, PNMA8B, PPFIA4, PPP1R12C, PPP1R9B, PPP2R2C, PPP3R1, PREX1,
PRKACA, PRKAR1B, PRKCZ, PSD, PTGDS, R3HDM4, RAB11FIP4, RAB3A, RAB6B, RARA, RASGRP4, RBCK1, RGS14, RHBDL1, RIMS3, ROGDI, RP11-206L10.2, RP11-34P13.15, RP11-430H12.2, RP11-555K2.2, RP11-795F19.5, RP4-669L17.8, RP5-1187M17.10, RPH3A, RUNDC3A,
SBF1, SBNO2, SCAF1, SCAMP5, SCN1B, SEPTIN5, SGSM2, SH3BP5L, SH3GLB2, SIGLEC5, SIRPA, SIRPB2, SLC12A5, SLC12A9, SLC17A7, SLC22A17, SLC22A31, SLC25A22, SLC25A23, SLC45A4, SLC6A17, SLC6A7, SLC8A2, SMAP2, SMIM10L2B,
SNAP25, SNCB, SNPH, SOHLH1, SPI1, SPRYD3, SPTBN4, STK40, STMN3, STX1B, STXBP1, SULT4A1, SYN1, SYN2, SYNGR1, SYP, TCIRG1, TECPR2, TEF, TFE3, TLE5, TMEM151B, TMEM59L, TNFRSF10C, TNK2,
TOLLIP, TOM1L2, TPPP, TRAPPC14, TSC22D4, TUBB4A, ULK1, UNC5A, UPF1, VAMP2, VASP, VSIR, VSNL1, WAS, WASH3P, WBP2, WDTC1, XPO6, YPEL3, ZDHHC18, ZER1, ZNF467, ZNF865, ZYX

Gene set: PANX2 IDG ionchannel ARCHS4 coexpression
